microRNA set: GOLGA1
Species: Homo sapiens
Database: miEAA, miRTarBase mature

microRNAs (27):
hsa-miR-181d-5p, hsa-miR-4319, hsa-miR-181a-5p, hsa-miR-142-3p, hsa-miR-93-5p, hsa-miR-6086, hsa-miR-17-5p, hsa-miR-125a-5p, hsa-miR-377-5p, hsa-miR-181b-5p, hsa-miR-125b-5p, hsa-miR-106b-5p, hsa-miR-6798-3p, hsa-miR-30e-5p, hsa-miR-20b-5p, hsa-miR-4640-3p, hsa-miR-30a-5p, hsa-miR-655-5p, hsa-miR-181c-5p, hsa-miR-519d-3p, hsa-miR-544b, hsa-miR-30b-5p, hsa-miR-20a-5p, hsa-miR-30c-5p, hsa-miR-5690,
hsa-miR-30d-5p, hsa-miR-7162-3p
